Organism: Homo sapiens
Source: Probes & Drugs

Targets (4):
- DNAB: biochemical pActivity 5.45
- F12 (coagulation factor XII): inhibitor; biochemical pActivity 8.0
- F2 (coagulation factor II, thrombin): biochemical pActivity 5.62
- RAD51 (RAD51 recombinase): biochemical pActivity 5.0

Compound: PD051413
